Organism: Homo sapiens
Source: DSigDB
Evidence: ChEMBL activity

Targets (1):
- KMT2A (lysine methyltransferase 2A): Potency 35481.3 nM

Compound: CLODRONATE DISODIUM
